GO term: protein lysine deacetylase activity
Species: Caenorhabditis elegans
Database: Gene Ontology annotations
Description: Catalysis of the reaction: Removal of an acetyl group from a lysine residue in a protein.
Identifier: GO:0033558
Synonyms: protein deacetylase activity
Parent terms: is a deacetylase activity; is a catalytic activity, acting on a protein
Child terms with annotated genes: histone deacetylase activity (13)
Aspect: molecular function
Evidence codes: ISS sequence or structural similarity

Genes annotated directly (2):
- hda-11 (Histone deacetylase 11): enables, ISS PMID:16525063
- hda-6 (Histone deacetylase 6;UBP-type domain-containing protein;histone deacetylase): enables, ISS PMID:16525063

Further genes annotated to more specific terms (11):
- F43G6.17 (Histone deacetylase domain-containing protein)
- hda-1 (Histone deacetylase 1)
- hda-10 (Histone deacetylase domain-containing protein)
- hda-2 (Putative histone deacetylase 2)
- hda-3 (Histone deacetylase)
- hda-4 (Histone deacetylase 4)
- hda-5 (Histone deacetylase domain-containing protein)
- sir-2.1 (NAD-dependent protein deacetylase sir-2.1)
- sir-2.2 (NAD-dependent protein deacylase sir-2.2)
- sir-2.3 (NAD-dependent protein deacylase sir-2.3)
- sir-2.4 (NAD-dependent protein deacetylase sir-2.4)
